Gene set: PMC8387919-mmc2.xlsx-ST6 NEUROG3-KO downreg-Supplemental Table 6 Genes Downregulated In NEUROG3- - hESC Line Differentiated To Pancreatic Endocrine Progenitors D13 NEUROG3
Species: Homo sapiens
Database: Enrichr library Rummagene transcription factors
Study: PMC8387919
Set type: gene sets mined from supplementary tables of open-access papers
Resource: https://rummagene.com/

Genes (281):
ABCC8 ABTB3 ACTL6B ACVR1C ADCY1 AIF1 AMER3 AP3B2 ARFGEF3 ASCL2 ASIC4 ASTE1 ATP2A3 ATP2B2 B3GAT1 BAIAP3 BBLN BTBD17 C1QL1 C2CD2L C2CD4A C2CD4B CACNA1B CACNG5 CADM3
CALB2 CALY CAMK2B CASR CBLN2 CCDC187 CCDC188 CD99L2 CDH18 CDH22 CDK5R2 CELF3 CELF4 CERKL CFAP107 CFAP52 CHGA CHGB CHODL CHRNA4 CHRNB2 CHST8 CIBAR2 CNGA3 CNIH2
COASY CORO2B CPE CPLX1 CPLX2 CRACDL CRH CRYBA2 DDC DEPP1 DISP2 DISP3 DLL3 DNAJC12 DRC1 DYNLT5 ELAPOR1 ELAVL3 ELAVL4 ELFN2 ELOVL4 ENKUR ENPP1 EPB41L4B ERO1B
FBXL16 FEV FFAR1 FFAR2 FOXJ1 FOXP2 FRMPD4 FSTL5 FTCD G6PC2 GABBR2 GABRB3 GAD2 GAL GALR2 GAST GC GCH1 GCK GDAP1L1 GHRL GIP GJD2 GNAO1 GNS
GOLGA7B GPBAR1 GPD1 GPR119 GPR142 GPX3 GRIN3A H2BC11 H2BC5 HAP1 HEPACAM2 HPCA HS3ST5 IAH1 IGFBP1 INS INSC INSM1 INSYN2A ISL1 KCNA3 KCNB2 KCND3 KCNH6 KCNJ11
KCNJ5 KCNJ6 KCNK16 KIF19 KLHL35 LDLRAP1 LGI3 LHFPL4 LHX4 LIG4 LMX1B LOXL4 LRFN2 LRRTM3 LY6H LYSMD2 MANEAL MAP3K19 MARCHF8 MGAT4A MLXIPL MSC MYO16 MYT1L NAPB
NEGR1 NEK11 NEUROD1 NEUROG3 NEXMIF NKX2-2 NKX6-3 NOL4 NPTX2 NR0B1 NTNG2 OPCML OPRK1 OR51E1 PAX4 PCDHA7 PCDHA9 PCDHGA10 PCP4 PCSK1 PCSK1N PCSK2 PDE2A PDK4 PELI3
PEX5L PHOX2A PLCXD3 PLPPR5 PLXNA2 PLXNC1 POU3F4 PPP1R1A PRDM14 PRLHR PRPH2 PRR18 PRRT1B PRSS1 PRSS2 PRSS3 PRSS3P2 PRUNE2 PSCA PTGDR2 PTHLH PTPRN PTPRN2 PYY PYY3
QPCT RAB26 RAB3C RET RGS16 RGS9 RHOH RTN1 RUNDC3A S100Z SAMD3 SCG2 SCG3 SCG5 SCN3A SCRT1 SEC11C SEZ6L SGCD SIGLEC15 SKOR2 SLC17A6 SLC18A1 SLC18A2 SLC24A4
SLC25A53 SLC30A8 SLC35D3 SLC35G2 SLC38A11 SLC38A3 SLC6A4 SLC7A14 SMARCA2 SMC2 SMIM5 SNAP91 SNED1 SPAG6 SPTBN4 SST SSTR1 SSTR2 ST18 ST8SIA5 STUM STX1A STXBP1 SUSD2 SVOP
SYNDIG1L SYNPR SYP SYT5 TACR1 TEKT1 THSD4 TMED8 TMEM184A TMEM196 TMEM200A TMEM271 TMEM63C TMOD2 TMPRSS6 TNR TPH1 TRPA1 TRPC7 TSHR TSPAN1 TTBK1 TTC29 TTLL10 TUNAR
UBE2QL1 UCN3 UNC13A VWA5B2 XKR7 ZNF474
